# 18362358-Table5 (part 2 of 2)

Organism: Homo sapiens
Source: Enrichr library GeneSigDB
Set type: gene signatures transcribed from tables of published papers
Resource: https://pubmed.ncbi.nlm.nih.gov/22110038/

Genes, continued:
DUT, CHML, FBXW2, UBQLN1, PTK2, CLN8, NXT2, FEZ2, RPS15, PAG1, PPM1E, MAP3K1, AC046176.2, YAP1, NRIP1, USP14, VPS13D, NEK2, PEMT, FZD6, OTUD3, LRRC58, PLEC, GSTCD, PHKB,
ACBD5, APOBEC4, BICD2, TGFBR3, RC3H2, RRAGC, BMAL2, CBFB, MKI67, RBM17, SETD7, KLHL12, MSH6, WDR43, OTUD7B, AEBP2, RALGAPA1, GPR161, TTC17, CCDC138, HMGN3, CPAP, SH3GL3, GATC, GCC2,
CMPK1, HERC4, TRIP4, HSPA1A, PPHLN1, MYO1D, MAN2A1, DR1, CWC27, SLC19A2, G3BP2, PMPCB, PPM1A, SLC38A9, CRNKL1, PTEN, CYP20A1, REEP1, USP31, GOLPH3L, MIMS1, TJP2, MCOLN3, RFC3, TMTC4,
ATL2, GMCL1, COPS2, KIF18A, EAF1, VPS37A, HIBCH, MAN1A1, PPAT, SYNJ2, PIN4, CHRNA9, OPN1SW, EGLN1, SLC25A36, FYTTD1, MTX2, THEM4, PAK3, SMARCA5, LMBR1, ZNF146, ATP6V1D, ZFP90, OTULIN,
TSEN15, RSBN1, STAG2, CSGALNACT2, MRPL47, ZBTB26, PNN, LHFPL2, SLC39A8, TUT7, AP000642.1, STAM2, MBNL1, GABPA, OSBPL6, CBX1, ZBTB44, SNRPA1, EED, LIMA1, VPS35, ATPAF1, NDC1, TCF4, OPA1,
PIGM, RTF1, TTL, TMEM167B, DDX20, ARID2, LARP4, CREG1, PCNX2, COQ6, SPIN1, GRK3, LAMTOR3, RAN, TM9SF3, SCAF11, RAP2A, ZSCAN9, KPNA1, AP5M1, TNFRSF10D, DACH1, THUMPD2, ABCE1, H2AC25,
HMGN5, SLC15A4, HNRNPD, ANTXR2, HMGCR, PGM2, FXR1, EBAG9, IRF2BP2, DTNA, GTPBP4, NFYA, TMEM263, RIC1, PRKD3, NUDT9, CASP8, BLM, C6orf62, BLOC1S2, RCOR1, MICU2, TMEM184C, PERP, XIAP,
METTL8, SBDS, TRRAP, TRMT10B, ZFAND5, HACE1, INPP5F, SMC4, USP38, ATE1, AC024270.1, KCMF1, MAP4K5, SPRED2, PARVA, TIMM17A, PIK3R3, TIMM8A, MCPH1, CDC42SE2, USP1, RNF128, ECHDC1, NCBP1, NSD1,
NOMO1, NNT, MTF1, LRRC8B, ZC3H13, NFXL1, PLCB1, MATR3, IFRD1, NSUN2, AKAP14, ZRANB1, AAK1, HIGD1A, N4BP1, ANAPC13, CLGN, FMNL2, RRN3, POLE2, SESN1, ARMCX3, CHORDC1, FAM110B, PAQR5,
TRIB2, MCM3AP, ZNF266, AMACR, CSTF2, INPP4A, PPP1R8, TMEM260, SLC7A11, UBE2D3, TRAPPC11, MFAP3L, MOB4, BNIP2, YY1, ZBTB1, YLPM1, TSR1, EIF3E, SNAPC5, AK3, NOX1, COLEC12, IL17RB, JCAD,
UMPS, KCTD6, ARHGAP29, CKAP2L, TRIM24, KIAA1143, DUSP16, MED14, AFF1, PKNOX1, MYO6, MRPS10, ABI2, ROCK1, TICAM2, POMP, RNF150, CNOT4, MSH2, STAM, NUP58, RASA1, MYT1, APPBP2, MTSS1,
MTREX, TRA2A, RMDN1, KMT2E, RP11-23D24.1, GLRB, RAB11FIP3, ACER3, TBC1D5, RTN1, PEX3, PRMT6, PMAIP1, AC010997.1, PLEKHA3, NUDT7, NSD2, PPFIA1, DPH5, STK38L, RNF145, ELMOD1, EXO1, FNTB, LIMCH1,
OGA, LAMC1, STX3, ATAD2, BMPR1A, HSD17B4, CDON, SEC22B, GLYR1, JADE3, PGK1, AK3L1, EIF3A, THUMPD1, CPPED1, ESF1, OSBPL11, VLDLR, CALB1, FBXW7, SNCA, NME7, ZNF529, MAGI3, EIF4A1,
PSMA3, CHD6, GABPB1, STOX2, SSX2B, RAD23B, CLK1, TDRD3, LANCL1, SOX11, PLAA, PRDX2, ERLIN2, DNAAF10, CLN5, RALGAPB, MCU, SORBS1, PRKAB2, TFB2M, KLHL27, TMX4, CADM1, COX16, HSF2,
MYO5C, ZKSCAN5, DIP2B, DESI2, CLTC, DDX46, UTP3, GIGYF2, SLTM, STAG3L3, SLC27A2, MTMR1, LAMA4, TRUB1, RPP40, GLCCI1, NBEA, GPRASP2, CCNG2, SHLD2, CCNA2, AQR, ATP6V1A, ZFR, SRSF11,
USP48, E2F7, THAP12, USP37, CEP76, BIRC6, KLHL11, KDM3A, DMTF1, BRAF, ATP6V1C1, AMN1, ALDH3A2, SLC25A16, FUT8, CD47, MFSD1, MEIS2, LAMA1, HNRNPH3, DCUN1D4, TAF4B, ZNF510, CRIM1, ZNF304,
NUP98, LIMS1, DLGAP4, CERT1, DERL1, NIP7, EPC1, ZNF286A, CDH26, RSPRY1, DHFR, PHF20L1, LUC7L2, TNIK, INSR, ZW10, RHBDD1, ARMCX2, ERCC5, ZNF302, MMADHC, TOP2B, PLK4, EPB41L3, WASHC5,
METAP2, GPSM2, NUCB2, CEP43, AC079915.1, PAWR, WDR26, ARPC2, ACBD3, MCOLN2, VEZF1, CASP2, SCAMP1, PRP4K, GGNBP2, RANBP6, ATP11B, ZBTB48, ANKRD23, REV1, PDE4DIP, AKTIP, NAMPT, INTS2, CDC42EP3,
MPHOSPH9, LRP11, PBK, TRNT1, AMOTL1, CAMSAP2, FOXJ3, DDX50, TRAPPC6B, DCN, HIVEP1, SENP3, KBTBD7, TMPO, RPRD1A, CORO1C, NET1, RMND5A, MFHAS1, MTO1, UBXN7, RBM39, MAPRE1, PPP3R1, KLHL9,
WDFY3, LIN28B, MIB1, RABL3, TFDP2, EIF2S3, PNMA2, GGCT, RNF144B, SKA2, ALDH6A1, AKAP12, TAF15, GSKIP, FSTL1, AVL9, WBP11, SELENOP, RAD51C, CNBD2, DEK, S1PR3, ABLIM1, LAMP2, SUZ12,
TCAIM, THADA, ADGRG6, FAM190, SHPRH, TBPL1, RO60, TATDN1, TOGARAM1, STRN, FNBP4, STAMBPL1, ZNF827, IFT56, DHX15, FHL5, HEG1, ARMC10, CNOT6, ZSCAN29, ALKBH8, FLCN, CELF2, MRPL50, NT5DC1,
GALC, PSMA2, CDK7, STX6, SYNJ1, ECPAS, BTRC, SERP1, SNX9, CIRBP, TMEM131, KLF3, TBC1D9, PON2, C10orf88, DAP3, RBM25, GCLC, ATMIN, STK38, ZNF639, GOLGA8A, NR2C2, CCNY, APOOL,
ELOVL7, PTP4A2, ENY2, RLF, C2orf69, OMA1, B3GNT1, MED13, RPRD2, RIDA, HNRNPDL, HMGA2, BAG5, HEATR5B, SLC12A2, OSBPL9, SF3B1, WASHC2C, RNASEL, RHOT1, SLC25A32, YIPF5, MIER1, ATRN, TIPRL,
GFM1, FRYL, ATF1, CPNE3, FAM149B1, PSMD12, ARID1A, RWDD4, TAF1, FBXO45, FAM133B, XPOT, FBXO38, AC012100.1, CDC25A, RASEF, NEK1, SWAP70, HAUS1, MTX3, RNASEH1, OSBPL3, TANC2, CDC27, C7orf25,
SUGT1, PHTF1, ERCC4, IREB2, ASTE1, ANKRD17, MATCAP2, RPL27A, ZC3HAV1, TRIM73, TAX1BP1, IDI2, SFPQ, RYK, EMC1, DIPK2A, FBXO28, PTBP3, TMED5, NIFK, COPB1, ERMP1, NUDT10, USP46, FGF7,
CTPS2, XPA, ZNF318, VPS54, BAZ1A, EPS8, TIAM1, WDR45, ARMCX5, TMCO1, PITPNB, DCP1A, VPS50, DLD, RYBP, CCNYL1, RAVER2, TRMT10C, HSPA5, PRKD1, VAPB, HERC2, USP8, SPICE1, VPS4B,
UBXN8, NME9, SEPTIN6, RAB39B, U2SURP, CRYZ, TOMM70, USP33, SAMD4A, RNF139, PJA2, KIDINS220, DCUN1D1, CDC26, PAIP1, NDUFA5, TGFBR1, OXSR1, GTF3C3, ARRB2, MSRB3, RCHY1, BMS1, PLCL2, FLRT2,
FAM13A, NCAPG, FBN1, RCBTB1, MTNAP1, SH3BGRL2, NPEPPS, NKAP, LPIN1, SNCAIP, RUNX1T1, RNF130, NLK, GPATCH8, CLCN3, AL390725.1, TTC27, MCM10, MAP3K7, SLC16A9, VPS8, AKAP13, WDR47, DDX59, UBR1,
AGPAT5, CENPK, PNPLA8, PKD2, RNF6, TRMT1L, KLHL15, KIF15, NANP, USP28, CD164, RBM45, RFC1, UBQLN4, NEK3, GINS4, EPSTI1, RAB28, SAMHD1, GMNN, EEF1A1, PEX1, RAB14, PPP1R2, TLK1,
HIPK1, IGF1R, AGTPBP1, BPGM, TMEM268, CAPRIN1, HACD2, PDE4C, SLC35B3, ARHGAP21, FRMD4B, TRAPPC10, GOLGA5, UGGT1, ZRANB2, MAK16, ZFP91, SNX6, AL121852.1, YTHDF3, WWP1, RTCA, COX20, MTMR2, PALS2,
RNF144A, ADAMTS3, FRMD6, NDUFB2, OXCT1, KANK1, UBE2V2, PPP4R3A, GET1, CHGB, SNX19, COL4A6, PRKAR1A, GALNT1, SPAG9, FYN, ARHGAP26, IDE, TIA1, DZIP3, ADAMTS1, SRSF4, THAP10, PCDH18, HSP90AA1,
MTHFD2L, WTAP, GALNT7, MAML2, MFN1, TAB2, NSMCE4A, DRAM2, CPT1B, PDSS2, HS3ST3B1, ARIH1, CLDND1, WDHD1, HNRNPH2, PPP1CB, ROCK2, MRE11, AC007279.2, RERE, BAG2, MIA3, HIPK2, CSNK2A2, TTN,
SLC37A3, LPL, ACSL3, SEPSECS, MANBA, PLOD2, MAP2K4, MRPS6, FOXP1, CCSAP, FERMT2, TCEA2, NAB1, PAICS, PI4K2B, PARP4, PPP2R5E, TAF9, SLC35E1, MPHOSPH6, ADAM17, PCYOX1, OIP5, DNM1L, UBL3,
C2CD5, SACM1L, SPTLC2, CEP57, PIGA, AP4E1, TRIM38, DDX1, SSH2, HEATR1, LMAN1, AGPAT4, LIN7C, PDZD8, DDX6, TPMT, LRP6, YTHDC1, PIKFYVE, TSPYL1, TNKS, SNX18, HAUS6, DUS4L, DDHD2,
DRC9, EXOSC9, SSX4B, ADGRL2, ZC3H8, ORC3, GNE, CDK8, FAM117B, IFT57, UBE3C, PURA, MPZL3, IFT54, UBA5, RHOQ, IRS4, ZNF619, ZNF436, TUBGCP5, KLF7, ANGEL2, RBM26, MIS12, TRIM37,
ABRAXAS2, CENPN, GPR137B, FAM217B, ELL2, BSDC1, ARHGEF3, SLC60A2, PPP1CC, CAB39, MERTK, ACVR2A, PNRC2, KLHL8, USP47, UNK, BTBD3, ANKLE2, ROBO1, DNTTIP2, KLHL42, NOL10, GGPS1, NKRF, RCAN1,
AMMECR1, UBE2Q1, HELLS, TM2D3, TPR, CSRNP2, EXOC5, SMARCC1, ARLN, SCARB2, PMS1, CREB3L2, PAK2, HECTD1, SPRTN, PRRC1, ASAP2, EFL1, ZNF254, ALDH1A3, NUBPL, DHX36, GHITM, MTURN, TBL1XR1,
STIM2, WDR5B, SEMA6A, RBM12, CFDP1, SLC25A51, WDR75, FBXO22, RRAS2, TTC13, ACTN4, RHOBTB1, TRMT13, PRKAR2A, CA12, ZBTB38, PHIP, KIAA0232, TYW3, CSDE1, MFSD8, PNPT1, TMTC3, API5, USP10,
PALB2, ANTXR1, BARD1, FASTKD3, NUCKS1, HM13, MAP4K3, TRIM9, PHF3, TRAK2, LRRFIP2, ZNF226, SP8, IFT80, CSNK2A1, EMC2, TUG1, CHN1, NBN, MTA1, ASNSD1, FCHSD2, AKAP7, CRYZL1, LEPR,
PPP2R3C, FUBP1, PRTFDC1, VPS45, NEFL, UBLCP1, SMAD4, THOC2, MOXD1, CARD8, GNG2, DBR1, SECISBP2, TGOLN2, UPRT, ZNF564, NHSL1, ALG6, CTSV, DENND4C, RNF138, ABHD2, ZDHHC23, ZCCHC12, NMI,
ATF7IP, ZFP62, GUCY1B1, ATP1B1, OSGEPL1, SLC35A1, PHLPP1, STC1, HSP90B1, SIRT1, ZFPM2, FAM114A2, PARM1, AP003355.2, SCAPER, PRKDC, ZNF217, PARP9, ZNF555, TAF1B, NT5C3A, SPG11, ABCB1, ARFIP1, OBI1,
ERCC1, PCBD2, GRB14, DPY19L3, TOPBP1, TOM1L1, MACO1, PRPS2, RAB27A, PTCD3, CREBL2, SH3GLB1, ZNF507, ZNF621, ODR4, POLR1B, PDGFC, PROSER2, KAT14, RAI14, ZKSCAN1, RAB3GAP1, KTN1, ZNF281, SEPHS1,
RPS6KB1, SULT1C4, ARL6IP1, CDO1, EFCAB14, TDP2, TP53BP2, PLA2G12A, OSBPL10, PCMT1, SND1, MFAP1, PPARA, GDPD1, CTDSPL2, HMGB3, TBC1D1, MAPK8, CDH2, TP53BP1, USP42, TRIO, NOL11, EIF5B, SAXO6,
APBB2, PKM, ATR, WDR11, BTBD10, EIF1AX, MED1, RBM34, TMCC1, F2RL1, ARHGEF9, ZNF24, MARK3, SYNJ2BP, FAM120A, NAP1L2, BET1, TFDP1, NUDT4, RWDD1, NCBP3, RNF213, DPH6, NOL8, SCP2,
LMTK2, PSPC1, STK17A, SP3, GOPC, DICER1, CEP170, STK4, CDK12, NSRP1, CUL1, HPS3, TAF5, ZNF641, TXLNG, CCNH, EFEMP1, CR392039.3, SYTL5, AKAP8L, AGO2, NKAPD1, STAT1, SEC61A2, XPO1,
IPO11, AASDH, AGO3, EIF2AK4, SHROOM3, PPFIBP1, ATG14, SH3GL2, ZNF30, RECQL, ZNF189, PPIL4, XPO4, CDK19, ESCO1, ZNF227, LEPROTL1, ARL17A, MRFAP1L1, DAB2, MED28, PREPL, HNRNPLL, PIK3CB, LSM11,
FOXO3, PRKAG2, MANSC1, YME1L1, RDH11, GNA13, IMPACT, SIKE1, DLC1, SGCB, GPX8, PRDM2, SLC35A5, DIAPH2, SYTL4, SAR1B, SOCS4, KPNA3, PDHA1, PACRGL, ZNF300, NDUFS8, REEP6, MRPL1, YEATS2,
LMBRD1, NAT1, LSM14A, CDC6, MYO10, SMC2, BACH2, SMARCA2, RAPH1, REEP5, DYNC1LI2, PPP2R1B, ITSN2, TMEM168, TUSC3, ANLN, ST13, RRP15, SPAST, SSR3, DNAJB6, ABHD10, CCDC93, DDAH1, PPP2R5C,
NUP155, PAK1, PPID, MAP3K4, PCDH7, ZNF165, TVP23B, DPY19L4, PPM1D, PKP2, ABITRAM, CD55, ASXL1, PAQR3, SOWAHC, SGPP1, CBX5, TRAF5, GFM2, UPF2, EXOSC6, PATL1, ERCC8, KIZ, VMA21,
CEP78, DNAJC3, CORT, EIF4E2, RBBP9, ERGIC2, ABCC4, SHOC2, EIF2AK3, CYP3A4, BRIP1, KRABD4, PTRH2, TRIT1, AKT3, SRR, TET3, PRKCQ, EML1, BRWD1, AC013461.1, PHYKPL, DCBLD1, RIT1, RPL22,
SLK, ZCCHC8, HPF1, POLR2B, RABGAP1, SLIT2, AFF3, NUP35, TLK2, RAD1, DGCR8, TMEM245, SASH1, CD2AP, OSTM1, RNF34, PPP3CA, OARD1, PSMA4, TMEM35A, TCEAL8, SAR1A, CDR2, TMED10, DHX9,
PRKAA1, ACAD9, WDR7, BCL10, ATXN7, FZD1, NIPSNAP2, SLC11A2, TRIP12, RBFOX2, LLPH, ZNF19, MRS2, SLC18B1, CD46, TAB3, TOMM20, SCCPDH, ATP2A2, PDS5A, DIP2C, DDX3X, ZXDB, UBA6, RGMB,
YPEL2, RPRD1B, GPBP1, THRAP3, YES1, DOCK7, OSBPL8, ZNF614, RBPJ, HELZ, AC078802.1, TEFM, TAF3, UBE2D2, MNS1, ZBED5, CDS1, COA5, MTDH, PSIP1, EPHA7, RNF111, RSRC2, SSX2IP, TMEM53,
TRIM44, CNKSR3, MLF1, CRK, ARFGEF2, SLC33A1, YTHDF2, CASP3, HSPA4L, TMEM63C, TCEAL9, METTL18, TMEM254, LZTFL1, ZNG1A, EIF4E3, SMARCA1, ELAPOR2, JKAMP, ZFYVE9, DIDO1, ITPRIPL2, SUDS3, CENPU, NCOA4,
HEATR5A, SCRN3, MDN1, ERRFI1, ARRDC4, TIGAR, METTL14, KIF23, GTF2A1, SAV1, EPB41L2, BICRAL, AMOT, KRTAP4-7, RABGGTB, OPTN, ERC2, CHRNA5, MINPP1, MIPOL1, SERTAD2, USP13, TAF9B, ANP32A, SAMD4B,
SLC38A1, CDK1, CC2D2A, AGGF1, NARS1, MCMBP, BIVM, MGA, SRSF10, PYGL, TBC1D24, KNTC1, PPP1R3C, P4HA2, DYNLT3, ATL3, SACS, ZNF322, SET, TNFAIP3, AC106788.1, FANCL, PPP1R14C, GTF3C4, PFKFB2,
HECW2, SREK1IP1, UBXN2B, ZBTB21, MEF2A, IARS1, RANBP9, MIS18A, GCFC2, GPR27, ATP5PB, WNT5A, AL117209.2, TSC2, MFAP3, RETREG1, IFIT3, ZBTB11, CHN2, MACF1, LYN, LAP3, DOCK1, CAPN7, UAP1,
GLB1, RBMS1, PTENP1, PNISR, UBE2J2, TWF1, ZNF445, SOS2, INSIG2, CFAP97, GNG12, MELK, EPC2, LUZP1, FAABTP, EML6, PIGF, PSMD1, RAPGEF2, CUL5, MALSU1, FOXN3, CDV3, SLC44A1, MBTD1,
FBXO11, ZNF140, ANKHD1, PPP6R2, SLC18A2, PLRG1, RAB3B, CYRIB, TAOK1, ZNF195, TMEM161B, USP34, ERBIN, HNRNPA2B1, CCT5, PLK1, MAGT1, ARIH2, GLS, TNPO3, TPD52, ERO1A, HOXA13, PANX1, PCNP,
DONSON, ATG4C, CLCN4, MRPL19, ANAPC4, TRIM33, PRKACB, SFMBT1, PABIR2, CLDN20, RNF141, SVIL, ARPP19, GNB1, FIGNL1, DNAJC6, RNPC3, RNF20, PEX2, TFRC, NUP54, TMED2, DNAJA2, AC008074.1, PRIM1,
SMARCAD1, TNKS2, DENND10, DYRK2, QRSL1, ZMYM4, PRNP, EIF3J, ASCC3, NSD3, EDRF1, NCBP2, HPSE, PTPRG, NPM1, BTBD9, LRIF1, PDHX, ID4, MAPK6, FEM1B, USP16, CCT6B, RAB10, TIGD2,
MSANTD3, GOLGA7, KAZALD1, PLCE1, NBR1, GNAI3, SRPK1, AC009060.3, MMAA, GRAMD2B, PARP11, ALPK1, ARHGEF12, IPO8, CSNK1G3, YWHAZ, STAG1, WIPF1, CCDC77, RBM8A, ARHGAP19, ALMS1, PTPN12, KIF3A, VWA8,
ZNF343, B3GALNT2, HHEX, WDR35, ING3, EIF2S1, BTBD7, KRAS, NAA30, KLHL24, KHDRBS1, IPO9, ETF1, NUP107, RREB1, RBM4, TMEM116, AP000654.1, FAM241A, PPP1R15B, TMEM170A, LYSET, POLQ, SYMPK, SLC9A6,
ABI1, BBX, UHMK1, HOPX, TOP2A, ANKRD13D, TAPT1, BTBD1, POU3F2, GPALPP1, WDR19, DNAJC16, ARHGEF10, OCLN, CALU, REPS2, SMIM8, CRBN, PRRC2C, RIOX2, RNF13, ZC3H11A, ZFY, PKIA, MYH10,
RBM15, PALLD, PCDH20, IPO7, SUPT16H, ZDHHC17, SUPT7L, STOM, SPTSSA, RRM1, ARK2N, ITGB1, CYP51A1, TSN, AIDA, KRR1, ATP11C, AZI2, TCERG1, STT3B, PALM2AKAP2, PDCD6IP, ATP2C1, BLOC1S6, MSL1,
DAAM1, WDR20, KLHL14, CCT8, FAM177A1, MASP2, ITGA2, ERI1, FAM20B, MAST4, ZNF558, PIGY, STK39, ASXL2, DTD2, JMY, THOC1, BEND4, YAF2, SUV39H2, SETD9, ELF2, MYCBP2, SRSF7, RDH14,
TCEANC, UGP2, GJA1

Study: PMID:18362358
